# PMC7188667 F1

Organism: Homo sapiens
Source: Enrichr library PFOCR Pathways 2023
Set type: genes read from a pathway figure of a published paper
Resource: https://pfocr.wikipathways.org/

Genes (20):
- UGT2A3 (UDP glucuronosyltransferase family 2 member A3)
- UGT2B38
- UGT2B36
- UGT2B1
- UGT2B5
- UGT8A
- UGT2B7 (UDP glucuronosyltransferase family 2 member B7)
- UGT2B10 (UDP glucuronosyltransferase family 2 member B10)
- UGT2B34
- UGT2B11 (UDP glucuronosyltransferase family 2 member B11)
- UGT2B15 (UDP glucuronosyltransferase family 2 member B15)
- UGT3A1 (UDP glycosyltransferase family 3 member A1)
- UGT3A2 (UDP glycosyltransferase family 3 member A2)
- UGT2B4 (UDP glucuronosyltransferase family 2 member B4)
- UGT2A1 (UDP glucuronosyltransferase family 2 member A1 complex locus)
- UGT8 (UDP glycosyltransferase 8)
- UGT2B35
- UGT2B17 (UDP glucuronosyltransferase family 2 member B17)
- UGT2B37
- UGT2B28 (UDP glucuronosyltransferase family 2 member B28)

Study: PMC7188667
